# Aculeiform cataract

Organism: Homo sapiens
Source: Human Phenotype Ontology gene annotations

A kind of nuclear cataract characterized by fiberglasslike or needlelike crystals projecting in different directions, through or close to the axial region of the lens.

Genes with this phenotype in their diseases (1):
- CRYGC (crystallin gamma C): cataract 2, multiple types (OMIM:604307)

Identifier: HP:0010926
Synonyms: Fasciculiform cataract; Frosted cataract; Needle-shaped cataract
Parent terms: is a Nuclear cataract
